Organism: Homo sapiens
Source: Rat Genome Database disease ontology annotations
Evidence codes: IAGP association of genotype and phenotype

Genes annotated directly (1):
- GATA4 (GATA binding protein 4): IAGP from ClinVar; IAGP from OMIM; IAGP from ClinVar PMID:15863664; 5 more

Disease: Testicular Anomalies with or without Congenital Heart Disease
Identifier: DOID:9006760
Synonyms: TACHD
Parent terms: is a cryptorchidism; is a congenital heart disease; is a 46, XY Disorders of Sex Development
